microRNA set: Spliceosome
Species: Homo sapiens
Database: miEAA, miRPathDB KEGG mature

microRNAs (43):
- hsa-miR-105-5p
- hsa-miR-1180-3p
- hsa-miR-142-5p
- hsa-miR-149-5p
- hsa-miR-15b-5p
- hsa-miR-16-5p
- hsa-miR-193b-3p
- hsa-miR-3162-3p
- hsa-miR-3173-5p
- hsa-miR-325
- hsa-miR-326
- hsa-miR-338-5p
- hsa-miR-340-5p
- hsa-miR-34a-5p
- hsa-miR-3682-3p
- hsa-miR-3923
- hsa-miR-424-5p
- hsa-miR-4444
- hsa-miR-450a-5p
- hsa-miR-4536-3p
- hsa-miR-4743-5p
- hsa-miR-4747-3p
- hsa-miR-484
- hsa-miR-497-5p
- hsa-miR-5008-3p
- hsa-miR-503-5p
- hsa-miR-520g-5p
- hsa-miR-551b-5p
- hsa-miR-5590-3p
- hsa-miR-580-5p
- hsa-miR-615-3p
- hsa-miR-649
- hsa-miR-668-3p
- hsa-miR-668-5p
- hsa-miR-6731-3p
- hsa-miR-6737-3p
- hsa-miR-6764-3p
- hsa-miR-6799-3p
- hsa-miR-6824-3p
- hsa-miR-7-1-3p
- hsa-miR-7157-3p
- hsa-miR-7159-3p
- hsa-miR-7853-5p
